Set: GOBP_NUCLEAR_MRNA_SURVEILLANCE
Species: Mus musculus
Database: MSigDB 2026.2.Mm, GO biological process
Description: nuclear mRNA surveillance
Exact source: GO:0071028

Members (16):
- Dis3 (DIS3 homolog, exosome endoribonuclease and 3'-5' exoribonuclease)
- Dxo (decapping exoribonuclease)
- Exosc10 (exosome component 10)
- Exosc4 (exosome component 4)
- Exosc5 (exosome component 5)
- Exosc6 (exosome component 6)
- Exosc7 (exosome component 7)
- Exosc8 (exosome component 8)
- Exosc9 (exosome component 9)
- Hnrnpm (heterogeneous nuclear ribonucleoprotein M)
- Magoh (mago homolog, exon junction complex core component)
- Magohb (mago homolog B, exon junction complex core component)
- Myef2 (myelin basic protein expression factor 2, repressor)
- Swt1 (SWT1 RNA endoribonuclease homolog (S. cerevisiae))
- Xrn1 (5'-3' exoribonuclease 1)
- Zcchc7 (zinc finger, CCHC domain containing 7)
